Organism: Mus musculus
Source: MSigDB 2026.2.Mm, BioCarta pathways

Members (41):
Calm1 Calm3 Cd247 Cd3d Cd3e Cd3g Elk1 Fos Fyn Grb2 Hras Jun Lat Lck Map2k1 Map2k4 Map3k1 Mapk3 Mapk8 Nfatc1 Nfatc2 Nfatc3 Nfatc4 Nfkb1 Nfkbia
Pik3ca Pik3cg Pik3r1 Plcg1 Ppp3ca Ppp3cb Ppp3cc Prkca Prkcb Raf1 Rasa1 Rela Shc1 Sos1 Vav1 Zap70

Set: BIOCARTA_TCR_PATHWAY
T Cell Receptor Signaling Pathway. The T Cell Receptor plays a key role in the immune system. The specificity of the receptor is governed by the binding site formed from the mature alpha and beta chains (shown here) or gamma and delta chains in gamma/delta T Cells. It is the ability of this receptor to bind a complex of foreign peptide in the groove of an MHC molecule that leads to T cell activation. Upon activation the T cell can assist in activating other cells or carry out cytolytic attacks depending on the particular T cell type. The CD3 complex and CD4 (Th cells) or CD8 (Tc cells) work to transmit the activation signal to the T cell's transcriptional machinary upon engagement of the receptor.
